SMOC2 (Homo sapiens): relations recorded in curated interaction databases

SMOC2 interacts with BANF1 (BioGRID) [PMID 19759913]; FBXO7 (BioGRID) [PMID 27503909]; HNRNPL (BioGRID) [PMID 28611215]; KRTAP5-1 (IntAct/BioGRID) [PMID 32296183]; NR3C1 (BioGRID) [PMID 31182584]; TNC (BioGRID) [PMID 21349332].